microRNA set: DSCR8
Species: Homo sapiens
Database: miEAA, miRTarBase mature

microRNAs (1):
hsa-miR-181a-5p
